Disease: juvenile myoclonic epilepsy 10
Species: Rattus norvegicus
Database: Rat Genome Database disease ontology annotations
Description: A juvenile myoclonic epilepsy that has material basis in heterozygous mutation in ICK on chromosome 6p12.1.
Identifier: DOID:0111325
Synonyms: EJM10
Parent terms: is a juvenile myoclonic epilepsy
Evidence codes: ISO sequence orthology

Genes annotated directly (1):
- Cilk1 (ciliogenesis associated kinase 1): ISO from OMIM; ISO from ClinVar PMID:28492532
